# PMC9627366-CNS-28-2104-s008.docx-0-MYT1 MYT1

Organism: Homo sapiens
Source: Enrichr library Rummagene transcription factors
Set type: gene sets mined from supplementary tables of open-access papers
Resource: https://rummagene.com/

Genes (16):
ABCC3, CCL8, CENPF, COL9A1, DKK1, DOK6, GBP1, GBP2, GBP3, GLCCI1, LGALS3, LUZP2, LY96, LYVE1, NMU, VAMP8

Study: PMC9627366
